Relations of Homo sapiens DCP1B in curated interaction databases, through Pathway Commons

DCP1B interacts with ACTA1 (IntAct) [PMID 26184334]; AHCY (IntAct) [PMID 28877994]; ARHGAP18 (BioGRID) [PMID 35271311]; ATXN2 (IntAct/BioGRID) [PMID 24981860, 26184334]; ATXN2L (IntAct/BioGRID) [PMID 24981860, 26184334]; BAG4 (IntAct/BioGRID) [PMID 24778252, 25036637, 28514442, 33961781]; BCAR1 (BioGRID) [PMID 33001583]; BOD1 (IntAct/BioGRID) [PMID 26186194, 28514442]; BOD1L2 (BioGRID) [PMID 33961781]; BTRC (BioGRID) [PMID 25900982]; C8orf33 (BioGRID) [PMID 33961781]; CBY1 (IntAct/BioGRID) [PMID 27173435]; CCDC102B (IntAct/BioGRID) [PMID 28514442]; CCDC60 (IntAct/BioGRID) [PMID 28514442, 33961781]; CENPJ (IntAct/BioGRID) [PMID 26638075]; CEPT1 (BioGRID) [PMID 35271311]; CGN (IntAct/BioGRID) [PMID 27173435]; CHCHD4 (BioGRID) [PMID 33961781]; CLTA (BioGRID) [PMID 34079125, 35271311]; CLTB (BioGRID) [PMID 35271311]; CPEB1 (IntAct/BioGRID) [PMID 35140242]; CPEB4 (BioGRID) [PMID 29395067]; CRB1 (IntAct) [PMID 26184334]; CRYAA (BioGRID) [PMID 33961781]; CSNK2A1 (BioGRID) [PMID 35271311].
DCP1B interacts with CTTN (IntAct) [PMID 28877994]; DCP1A (IntAct/DIP/BioGRID/HPRD) [PMID 16364915, 19966221, 24778252, 24981860, 25036637, 29395067 and 1 more]; DCP2 (BIND/IntAct/BioGRID/HPRD) [PMID 15231747, 16364915, 24778252, 26186194, 28514442, 33961781]; DDX6 (IntAct/BioGRID/HPRD) [PMID 16364915, 24981860, 25036637, 26184334, 26186194, 28514442 and 3 more]; DHX9 (IntAct) [PMID 26184334]; E2F7 (IntAct/BioGRID) [PMID 25036637]; EDC3 (IntAct/BioGRID/HPRD) [PMID 16364915, 21516116, 24778252, 24981860, 25036637, 25416956 and 8 more]; EDC4 (IntAct/BioGRID/HPRD) [PMID 16364915, 21672539, 24981860, 25036637, 26184334]; EIF4ENIF1 (IntAct) [PMID 26184334]; ELAVL1 (HPRD) [PMID 16364915]; ERP44 (IntAct/BioGRID) [PMID 28514442, 33961781]; EXOSC6 (BIND/BioGRID/HPRD) [PMID 15231747]; FAM167A (IntAct/BioGRID) [PMID 28514442, 33961781]; FXR2 (IntAct) [PMID 26184334]; G3BP1 (IntAct/BioGRID) [PMID 26184334, 35271311]; G3BP2 (IntAct/BioGRID) [PMID 26184334, 35271311]; GARRE1 (BioGRID) [PMID 29395067]; GNG2 (BioGRID) [PMID 33961781]; GRN (IntAct/BioGRID) [PMID 26186194, 28514442, 33961781]; GSK3A (IntAct/BioGRID) [PMID 30824926, 36779422]; GSK3B (IntAct/BioGRID) [PMID 29568061, 30824926, 36779422]; HELZ (BioGRID) [PMID 29395067]; HNRNPA2B1 (BioGRID) [PMID 35271311]; HNRNPH1 (IntAct) [PMID 26184334]; HS3ST4 (BioGRID) [PMID 33961781].
DCP1B interacts with HSPA1L (IntAct/BioGRID) [PMID 16364915]; IRF2BP1 (IntAct/BioGRID) [PMID 28514442, 33961781]; KANK2 (BioGRID) [PMID 24778252]; KCNK3 (IntAct) [PMID 36012204]; KCTD3 (IntAct/BioGRID) [PMID 27173435]; KIF13B (IntAct/BioGRID) [PMID 27173435]; LATS1 (BioGRID) [PMID 34079125]; LCTL (IntAct) [PMID 26184334]; LPXN (IntAct/BioGRID) [PMID 28514442, 33961781]; LSM12 (IntAct/BioGRID) [PMID 24981860, 26184334]; LSM14A (IntAct/BioGRID) [PMID 24981860, 26184334, 29395067]; LSM14B (IntAct) [PMID 26184334]; LSM2 (IntAct) [PMID 26184334]; LSM8 (BioGRID) [PMID 15231747]; MAGEA8 (BioGRID) [PMID 33961781]; MAP1B (IntAct) [PMID 26184334]; MAP1LC3A (BioGRID) [PMID 33961781]; MARF1 (BioGRID) [PMID 29395067]; MCM2 (BioGRID) [PMID 25963833]; MCRIP1 (IntAct) [PMID 26184334]; MCRIP2 (IntAct) [PMID 26184334]; MEX3B (BioGRID) [PMID 29395067]; MIR15B (BioGRID) [PMID 28431233]; MOV10 (BioGRID) [PMID 29395067]; MYH4 (IntAct) [PMID 26184334].
DCP1B interacts with NAPA (IntAct) [PMID 28877994]; NAPG (IntAct) [PMID 28877994]; NBDY (IntAct) [PMID 27918561]; NINL (IntAct/BioGRID) [PMID 26638075]; NSMAF (IntAct/DIP/BioGRID) [PMID 26133670]; NUFIP2 (IntAct/BioGRID) [PMID 24981860, 26184334]; NUP35 (BioGRID) [PMID 32344865]; PABPC1 (IntAct/BioGRID) [PMID 24981860, 26184334]; PABPC3 (IntAct) [PMID 26184334]; PABPC4 (IntAct/BioGRID) [PMID 24981860, 26184334]; PATL1 (IntAct/BioGRID) [PMID 26184334, 29395067]; PFN1 (BioGRID) [PMID 34079125]; PHGDH (IntAct) [PMID 28877994]; PIM1 (IntAct/BioGRID) [PMID 26186194, 28514442, 33961781]; PLEKHA4 (BioGRID) [PMID 31091453]; PLEKHA7 (IntAct) [PMID 28877994]; PNLIPRP2 (BioGRID) [PMID 33961781]; PNRC1 (BioGRID) [PMID 24778252]; PNRC2 (BioGRID) [PMID 33961781]; PPM1A (IntAct/BioGRID) [PMID 25036637]; PXN (BioGRID) [PMID 34079125]; RCCD1 (BioGRID) [PMID 24981860]; RPL29 (IntAct) [PMID 26184334]; RPL7 (IntAct) [PMID 26184334]; RPN1 (IntAct) [PMID 28877994].
DCP1B interacts with RPRD1B (IntAct) [PMID 28877994]; RPSA (IntAct) [PMID 28877994]; RRBP1 (IntAct) [PMID 28877994]; RSPRY1 (IntAct) [PMID 28877994]; SAFB (IntAct) [PMID 28877994]; SDC4 (IntAct) [PMID 28877994]; SEC13 (IntAct) [PMID 28877994]; SEC16A (BioGRID) [PMID 35271311]; SEC23A (IntAct) [PMID 28877994]; SEC23B (IntAct) [PMID 28877994]; SEC24C (IntAct) [PMID 28877994]; SEH1L (IntAct) [PMID 28877994]; SEMA7A (IntAct) [PMID 28877994]; SEPHS1 (IntAct) [PMID 28877994]; SEPTIN2 (IntAct) [PMID 28877994]; SEPTIN7 (IntAct) [PMID 28877994]; SERPINH1 (IntAct) [PMID 28877994]; SET (IntAct) [PMID 28877994]; SETD1A (IntAct) [PMID 28877994]; SF1 (IntAct) [PMID 28877994]; SFPQ (IntAct) [PMID 26184334, 28877994]; SGF29 (IntAct) [PMID 28877994]; SGTA (IntAct) [PMID 28877994]; SH3BGR (IntAct/BioGRID) [PMID 28514442, 33961781]; SH3GL1 (IntAct) [PMID 28877994].
DCP1B interacts with SH3KBP1 (IntAct) [PMID 28877994]; SHKBP1 (IntAct) [PMID 28877994]; SIPA1L3 (IntAct) [PMID 28877994]; SLBP (IntAct) [PMID 28877994]; SMAD4 (IntAct/BioGRID/HPRD) [PMID 15231748]; SMN1 (IntAct) [PMID 28877994]; SMN2 (IntAct) [PMID 28877994]; SMTN (IntAct) [PMID 28877994]; SNRNP70 (IntAct) [PMID 28877994]; SNRPD3 (IntAct) [PMID 26184334]; SNW1 (IntAct) [PMID 28877994]; SNX9 (IntAct) [PMID 28877994]; SORBS1 (IntAct) [PMID 28877994]; SORBS2 (IntAct) [PMID 28877994]; SPINT1 (IntAct) [PMID 28877994]; SPTAN1 (IntAct) [PMID 28877994]; SPTBN1 (IntAct) [PMID 28877994]; SQSTM1 (IntAct) [PMID 28877994]; SRC (IntAct) [PMID 28877994]; SRRM2 (IntAct) [PMID 26184334, 28877994]; SRRT (IntAct) [PMID 28877994]; SSR1 (IntAct) [PMID 28877994]; STIL (IntAct/BioGRID) [PMID 26638075]; STOML2 (IntAct) [PMID 28877994]; STON2 (IntAct) [PMID 28877994].
DCP1B interacts with SYNE3 (BioGRID) [PMID 34079125]; TNIP2 (BioGRID) [PMID 27609421]; TNRC6A (BioGRID) [PMID 29395067]; TNRC6B (BioGRID) [PMID 29395067, 35271311]; UPF2 (BIND/IntAct/BioGRID/HPRD) [PMID 15231747]; USP4 (IntAct/BioGRID) [PMID 19615732, 33961781]; VCL (BioGRID) [PMID 34079125]; XPO1 (BioGRID) [PMID 26673895]; XRN1 (BIND/BioGRID/HPRD) [PMID 15231747, 29395067]; YBX1 (IntAct) [PMID 26184334]; YTHDF2 (BioGRID) [PMID 29395067]; YTHDF3 (BioGRID) [PMID 29395067]; YWHAB (BioGRID) [PMID 35271311]; YWHAE (BioGRID) [PMID 35271311]; YWHAG (IntAct/BioGRID) [PMID 28514442, 33961781, 35271311, 36931259]; YWHAH (IntAct/BioGRID) [PMID 28514442, 33961781, 35271311, 36931259]; YWHAZ (BioGRID) [PMID 35271311]; ZC3HAV1 (BioGRID) [PMID 29395067]; ZFP36 (BioGRID) [PMID 21964062, 29395067]; ZNF704 (IntAct/BioGRID) [PMID 28514442, 33961781]; ZRANB1 (BioGRID) [PMID 35944360]; ZYX (BioGRID) [PMID 34079125].
DCP1B is in a complex with DCP2 (IntAct) [PMID 14681455, 24510189, 34827671]; DDX6 (IntAct) [PMID 14681455, 24510189, 34827671]; EDC3 (IntAct) [PMID 14681455, 24510189, 34827671]; EDC4 (IntAct) [PMID 14681455, 24510189, 34827671]; XRN1 (IntAct) [PMID 14681455, 24510189, 34827671].